Organism: Homo sapiens
Source: Harmonizome dataset JASPAR Predicted Human Transcription Factor Targets 2025
Set type: transcription factor
Association: target gene-transcription factor associations predicted using known transcription factor binding site motifs
Measurement: association by computational motif search

Genes (1991):
H4C15 SCNN1G SLC1A4 TARM1 FOXK1 BTN2A2 RSPO3 VAV1 RNFT2 CD163L1 CHAF1A XAGE1A SPRING1 H2BC4 BRIP1 IL36RN CD200R1 TG SIRPG RGPD3 KRTAP20-2 PCDHB11 DMTF1 KRTAP5-11 AKR1C1
FMO4 OGFOD1 BAAT SOCS4 CCNB3 TRIM49D2 ZDHHC2 NCK2 AFF3 BUB1B-PAK6 SLC39A13-AS1 FBXL5 TMEM178A CIROZ GOSR1 CR2 OR10J5 SLC38A1 DLC1 CHGA SMC3 DCAF8L2 MARVELD2 ANO5 ZNF541
AGPAT4 UTS2 KCNK15 TXN2 TECTB OR5W2 ZNF620 ZNF619 ZMYM4 MTMR9 SF3B4 GJE1 NME9 LUZP4 SNRNP27 NELL2 ALDOB IL19 LCLAT1 ITM2B DUT KLF18 ZNF484 H2AC4 PDE4D
SINHCAF TCEAL2 NTS TERB2 CPAMD8 HINFP VPS53 OR4F15 BOLA2B DEUP1 DPH6 FAM43A LRRC66 OR2L3 PLCB1 ZCRB1 RFTN2 ANKDD1B NXT2 VTA1 PLA2G4A DDX53 ATG12 TTR HLA-DQB2
NSG1 VIPAS39 VXN OR5T3 CLEC4A PCDHA4 ZFYVE27 FN1 NOL6 OR51I2 BLM NEDD9 CAMSAP2 TARBP2 GLYAT PGAP1 MSR1 ADCYAP1 ADAT2 OR4A16 NUDT21 GLIPR1L1 AP3S1 DDX18 DESI2
AREG PCDHB15 SCUBE2 TDO2 GPA33 IRAK3 LRRCC1 VSIG4 STEEP1 POLR2G SPINT4 COL4A2 HLA-DRB5 HCCS NUDCD2 EYS OR11H7 OR5D18 YY2 DCLRE1B MTG1 TIA1 ZNF202 CLEC12A DENR
KRTAP20-1 ZNF462 GNAO1 PLG RNF2 RAB43 GPC6 PIWIL2 PTPN4 SLC25A35 PLGLB2 C4BPA PCDHA9 SLC37A1 MBD3L2B IFNA8 COPS3 SRBD1 TRAPPC3L AGGF1 CASP8 MINDY4B OR10Z1 MINDY4 OR51V1
NEO1 ALG10B RNLS PRR20E LIX1L ZBED11 REXO2 CDIPT EYA4 VCAM1 EMCN H3C7 NEUROD4 OR8J3 OR2L5 OR4A47 CRISPLD2 OR10H2 PPIAL4E OR5M10 PCDH10 CXCL13 RNASE9 VTI1A GPAM
EMB GSTM5 BARD1 ZNF160 RAB9B OR1G1 GPHB5 CPA5 TRIM51 RNF169 PCDHB5 MRPL37 PRR15L OR5M8 TRIM46 B3GAT3 TAS2R38 GNAT3 OR51L1 SLF1 CHCHD5 TCEAL8 ISY1-RAB43 CCM2 CRLF2
UGT2B28 CLEC3A CYLD LRRC37A3 RNASE6 EXD2 USP21 FRG2C MMP25 GPSM2 PPP1R36 OR2B6 OR13G1 HJV GTSF1 PCDHB16 OR2L2 RGS18 OR4P4 MS4A6E DDX60L TBC1D22A SLC24A5 PMF1-BGLAP NT5C1B-RDH14
GALNT3 WDR76 MFAP1 ZNF229 OR9Q2 PCDHB12 STX4 DEFB105B GATA6 OR4N2 ABCB1 GJB4 GNA12 NUDCD1 ENY2 FAM111A METTL14 KHNYN OR8B3 POSTN OR2M7 STAM2 ERCC5 FGF13 ACSL4
IL20RB OR9G9 GPR63 PPIL2 NHP2 CHAD OR2A14 FPGT-TNNI3K SULT1C3 OR10G4 USP17L10 SF3B5 OR10A7 HSD17B6 CBLN2 PLAAT2 KRTAP4-5 SPATA9 CABYR OR52B4 YTHDC2 SVOPL CFH S100B PPIC
KRTAP22-2 CCT8 UBE2D1 SP8 TSBP1 IVL OPN3 LILRB4 OR4A5 TRAPPC2L PEX3 CCL20 HTR3E KRTAP9-4 LIPT2-AS1 TRIB2 RPL38 OPRPN CYP7B1 OTULIN-DT TMF1 DCTN3 GLMN OSGEPL1 SYNGAP1
SLAIN2 SIDT1 PCDHB9 NOL11 OR4N4 OR4N4C CLHC1 OR13C9 FILIP1 PDE8B SOAT2 CCT6A PSPH ALX1 TAS2R7 OR9K2 AZIN2 KRTAP3-3 RPLP0 ZNF518A NUBP2 NKAP WNT4 ITPKB GPATCH2L
RBL1 IL36R KDM4D CWC15 CSNK2A2IP MORF4L2 DPP6 LNPEP NANOS2 ZNF780A MICAL1 PRKG1 ZNF483 LGALS12 DCAF12 HLA-DRB1 RPS6 PPIAL4A TRA2A PSD3 EFCAB5 CDH13 GFRAL CCNT2 SMIM18
LMOD1 NUDT12 OR5B21 DEFB113 NOP9 ZNF22 MRPL13 CRYGA TCP11L2 SUPT6H SLC18A1 CBY2 SHOC2 LYN ID3 RSPH1 MAB21L2 LPL METTL25 ZNF562 FABP2 SERPINA2 GFRA1 NDUFA2 NUMA1
ZNF79 OR6M1 ESPL1 OMA1 DNAAF3 A2M ZMIZ2 FASLG HMGCL NTF3 HAO1 CENPK PPWD1 OR10AD1 ARFIP1 NOP16 ZCCHC10 PPARG BZW1 SDR39U1 NRDE2 CD53 GNPDA1 ZIM3 CTU1
BMX BCL11B NTNG2 RHAG RFPL4B C1QTNF1 FRMD6 HMMR KCNMB3 PLSCR4 SELPLG F5 TAFA1 OR9H1 ANKRD30B INTS8 MTLN KRT23 FCF1 AREL1 FBXO4 OR7A17 GATA4 OR8U3 IL17RA
TAF11L7 NR1H4 PLCG1 OR4C15 POMP PRR23D2 LIF PLPPR2 THADA KRTAP3-1 OR2G6 PADI3 SLC34A2 WDHD1 CLEC18A ZNF750 SIRPB2 OR56B2 OR4F3 SULT1C4 FAM20B RNPS1 IRAK4 PUS7L CLEC18C
SYT9 SPINK13 ZNF654 ADAMTS18 DDX23 MYOZ1 SPATA18 FAM177B CEP44 FBXO8 NIPAL1 SERPINB8 VWA2 DMAC1 IFNA7 IFNA4 IFNA10 IFNA14 MAGEC1 SUGP2 ZNF672 DEFB109B IFNE ARRDC2 PGA3
SUGT1 SEMA3A ZNF705B PLPPR4 FPGS PPY HDAC2 RSPH10B2 BRINP3 SNCAIP TRAF1 BCAT1 WDCP SIGLEC15 DDX3Y CA1 UNC5C HARBI1 DNPEP DNAJC13 TRIM11 OR5F1 ALAS2 TINAG PRIM2
PCDH12 POLR1E OR9I1 UTP3 OR10G2 DIAPH2 SAA2 PTAFR OR51I1 GALNTL6 TTF1 IFNA17 RBM14-RBM4 CLDN5 RIPK2 MNS1 NOX1 PIGT ZKSCAN2 MBNL2 LHX8 PHAX SLC9A8 SOX6 TGDS
AURKAIP1 TBXT CMTM7 SCO1 NLRP7 PPIAL4C SLC10A1 OR7G3 COL4A5 TEX14 RAD51C IGBP1C SKA1 CD1C SLC18B1 L1TD1 ZNF501 SUN3 SLC25A41 OR51B2 SBDS ZNF395 ANKRD37 ECRG4 HPS5
NACA2 OR6K2 TACR1 PRDM13 RPA3 LDLRAD3 TNFRSF10C KRTAP25-1 ACTR2 AOC1 GPR174 HOXB6 EREG GABRA6 CMC4 SSB HACD4 TTLL7 OR2B3 HLA-B TM4SF20 GKN2 CERS6 CRIPT RGL2
NSD1 ACY3 KRTCAP2 KLHL8 DNAJC18 UBC ABCF3 TRIM24 GNE OR1F1 TBX5 TMPRSS7 MYO1H TAS2R16 OR6C2 CSF2RA PDE6H SCFD2 DBF4B BTN1A1 CASQ2 RABGAP1L MYL12B ASTN1 PCDHGA9
IPO13 CPE NIPAL3 LYZ KIAA0825 CCDC110 SLC48A1 AGAP9 S100A4 S100A3 YAP1 PCDHA8 KRTAP13-3 OR2A25 HEY1 GPC2 RBBP5 FAM110A OR5K3 DYNLRB2 PGGT1B CAPNS2 SMOC1 CNOT1 OR1J1
PFDN6 PIK3C3 OR8H3 MYC MACROH2A1 GIGYF2 NMBR ZMYM6 DEFB119 SPATA13 SIRPB1 SCN1A SMOX SLC10A2 H2AB2 CAMK2A ERBB2 CD70 AHR IFT43 MTTP RALGPS2 DPP10 GUCY2F VMA22
OR52I1 KDM3B OR10S1 ARNT2 TNFAIP6 DSPP UBQLNL BLTP1 SPAG11B SRFBP1 TRAIP SLITRK3 AHSA1 UFL1 SNRPA1 PSKH2 CD33 CFI SOX4 PROCA1 TMEM214 HOXB4 H2BC12 KRT31 CPO
FGF7 S100A5 KRTAP21-1 GNAT2 HOMER2 ZNF317 PHF3 OR10G8 KRTAP10-7 UGT2B10 EFCAB6 CNOT6 ST3GAL5 HNMT GPR146 CUL1 TNRC6B SMR3B TIPRL HTR3B CDCA3 DDX60 ZNF235 ZNF175 EPN1
RLIM RBM33-DT HLA-DOA BLTP2 SNX7 RLBP1 SPACDR RSPRY1 PSME3IP1 MS4A4E OR4S2 ACOT13 TDP2 MKRN3 NCOR1 RRAD WDR12 LPIN3 INIP GRK4 OR1L1 HCN3 PPP2R5B CLDN20 TIGAR
RIMBP2 SBNO1 CWH43 CEBPZOS ZMAT4 TUT1 PIK3CG FDPS KRT39 PCDHA7 H2BC5 ZNF547 STYK1 HHIPL2 ACAD10 C6orf89 RTN4 MYRFL OLIG2 RPL27A TRIM66 G6PC3 ETV4 AACS ARHGAP24
MAST2 CDC42EP3 SF3B3 KIF14 KRT38 PARP4 PHEX GLYATL3 SASH3 SEC24C METAP1 CHMP4B AMY1A GARIN4 F2RL2 COMMD4 EPHA5 KRTAP5-7 ABCC1 SHROOM3 ROBO4 CRYBB3 HNF4G TMEM69 GPBP1L1
ZC3H12D GET1 EXOSC1 ZDHHC16 CAMK1 CNOT3 SMIM26 MAGEB17 MRPL54 SERTM2 PLPPR3 BDH2 CST9L CCL16 CAMK4 KCNRG ATXN2L ADAM23 WBP1L FAM25G GREM1 DGUOK OR5AP2 PCDHGC4 CPHXL
SPINK5 OSBPL1A DCTN6 OR4F17 CFAP161 AMY1C FAM110B MCM8 CSTA HTR5A TAX1BP1 ACSS3 SAXO1 RRAGA LSM5 AVL9 MMP19 KRTAP9-8 NBPF4 OR5K1 DEFB4A SRPRB FAM199X RNASE2 MRPL48
IP6K1 CPB1 PTP4A1 CCDC190 PSMD8 ISCU MRPL47 NDUFB5 COG4 RCOR3 TRMT1L CCDC152 DEFB108B RTP3 GPRC5D PEX26 NPHP1 OAS3 PRAMEF10 ATF6 KANSL3 FER1L5 SORBS2 ZMYND11 YJEFN3
KRTAP10-11 CST7 ETS1 SLC5A10 MINDY1 PRUNE1 USP53 HSD3B1 RNF185 BTBD8 ASB15 P2RY1 CEP192 GSTA5 MYH2 CTSC PBLD MRPL1 GNAL TIMM8A MC2R DDHD2 RASSF8 ALDH1A2 TBC1D12
PCDHA10 ASIC2 LIN28B NUDT17 RIOX2 ABCF1 VGF RAD52 ERC1 ARHGEF9 MAGEB6 TMEM244 SCN8A LIPM CLTA EYA3 IQSEC1 UXT ASPHD2 KRTAP5-10 SENP8 PDSS2 UTP4 NIM1K BRIX1
FMNL3 SUPT16H ANKFN1 WDR82 HTN3 LAMP5 SH3D19 PMM1 GALNT15 SIGLEC14 SIGLEC5 MRPS26 EIF1AD ENO4 OR10G6 CNPY2 EXO1 SLC22A6 GREB1L ADAM9 TM2D2 RPL30 ZNF280A CENATAC NBPF12
EMC7 PGBD4 LMOD3 IFNL2 UNC45B ITPRIP FAM216B PCDHB10 GPRC6A PTPDC1 SRI TRUB1 MEIS1 VPS36 ASXL1 OR6C75 FAM153A ARHGAP11B ARHGAP11A-SCG5 ZFHX3 ZP2 MICAL2 REG1A ZEB2 MED27
FOXR1 SLC11A2 NCR3LG1 SENP1 PKNOX2 CEACAM18 BMPER WNT8B ARMCX1 MLANA OR8U1 KIF21A CDY1 TRIM58 CLRN3 KRTAP19-5 OR8G1 ZBED3 OR52K2 DOK6 CSRNP3 CNPY1 APOA2 STK31 CRYGB
CSNK1A1L C1QB ADAP2 TEFM HAPSTR1 SLC6A1 NDUFA8 MANEAL PRL MRPS18C FGF12 CXCL10 TVP23B TRIM26 RIPOR2 ZKSCAN5 OR10Q1 GNG2 MYH8 MARCHF4 KRTAP4-12 ATL1 TRIP4 HSD17B7 DNAJC24
DCDC1 F2RL1 REXO1 TIPARP CRYGD CDKL2 PCDHGA7 KRT78 CCDC82 SNX15 SLC49A4 NLGN4X CLPSL1 OSBPL11 POLDIP3 FRMD5 NCF4 SIAH3 ATP6V0A4 ST8SIA1 CCDC59 SLCO1B3 SURF1 SURF2 SLC44A1
TRIM64 MYH4 CLSTN1 CCDC160 ATP10B ZNF771 OR52I2 DBNDD2 FAM9B SIPA1L2 PFKFB2 GEMIN6 H2BC3 KERA ZSCAN20 PELI2 TMEM202 CDK6 DEFB1 GABRA1 ZNF497 UQCRC2 CXCL8 LRCH4 PLOD1
MRPL40 AGTR2 CDK16 KBTBD11 OR4D6 MTBP AK4 GULP1 OR4C16 SLC13A2 MRPS18A BPIFB4 RCVRN GAGE12B P2RY12 PRKAA1 CLEC6A FBXO38 ARMC3 GUCA1ANB-GUCA1A FNDC9 NT5DC1 REELD1 ASB11 PCDHGB4
ACO1 CYP7A1 TMEM45B TMPRSS4 MKRN2OS APOOL HUS1 CPLX2 PSMD4 DLEC1 EPAS1 HINT2 FCRL4 IFNA16 OR5AU1 PMPCA ENTR1 BCAS1 ADGRD1 TUBA8 ARPP19 KRTAP3-2 OR2H2 STBD1 METTL17
CEP15 OPA3 TRIQK OVGP1 MALRD1 IGFBP6 COQ8A TMEM179 CDH11 CD40LG MPP2 TAS2R30 KRT18 RIOK2 FEZ2 SULF1 CTSZ HUS1B DYRK1A IL37 PRKAB2 GOLT1B RECQL SLC25A2 RPUSD3
LOXL3 CTNNA3 GPR34 DNA2 WDR55 WSCD1 ICAM1 TAFA3 ROPN1L ARHGEF7 GPR65 MMP7 YJU2 ADORA2A CPLANE2 PIGL ZBTB5 TIPE2 TNFAIP8L2-SCNM1 PARL NPEPPS PTPRB GATC TRIAP1 USP45
OAZ2 COL28A1 MAGED4 FAM156B BLK OR7G1 MRPS34 ACOT7 CCDC163 IRAG2 DDI2 STX7 SNX31 HROB LIPK TEAD2 SCCPDH ZNF76 RNF144B ADAD1 ARFGEF3 CCDC180 SUCLG1 ARTN LRRC69
MAB21L3 LY96 GIMAP6 ASB7 LINS1 SHKBP1 WASHC4 SNRPG GPRASP1 TM4SF4 UBE2Z C1QTNF4 ANGPTL1 ZSCAN5C NECTIN4 TRIM6-TRIM34 TIMMDC1 CCDC14 TAS1R2 FAM91A1 PRAMEF14 DTX2 MYH1 SMR3A NEK4
HPGDS DBNL TBC1D15 B9D1 EIF6 CHN1 ASB4 UBXN4 OR51F1 MRPL58 RABL2A APBB2 CT45A10 ERVK3-1 OR1A1 GLG1 ZSCAN30 CFHR1 PTCHD4 SPATA6 MRPL44 SPMIP7 PARP15 JPH3 UBE2B
CDKL3 SH2D4B PLA1A ING1 ZBTB43 SERPINI2 RFXAP ABI2 MIGA2 RABGAP1 RAD18 CHORDC1 POLR1B MTX2 MS4A3 GRID2 CLVS1 POP5 KCNJ13 GIMAP2 ZFP42 OR14L1 RXFP2 KIN ATP5F1C
OR2AG1 FYRD1 LDLRAD2 TNPO3 IQUB SSX3 CSAD ZNF740 HERPUD2 ATG16L1 POLN HAUS3 RCL1 PTPRQ KLHDC7B RHBDL2 KAZN DNAAF9 ATP5PB CLEC1B IL1RAPL1 CLTC DIDO1 ZNF606-AS1 PLRG1
LARP4 DCN GSTA3 TXNIP CNGA2 MRGPRX3 STT3A ATP5MC2 SMARCD1 ACTBL2 FREM2 TNMD HEPHL1 CNTLN VSTM2L BPNT1 FAM236A KLC3 UROS PARVG C1QBP FKBP1B KCNT2 DNAJC5 SAA2-SAA4
OR1E2 COL5A2 MED23 OR1L6 ZNF587 ORM1 ORM2 TBC1D19 USP40 PXDNL SMU1 SMIM46 MPL ARMC6 HYCC2 NOPCHAP1 FAM181A CTCFL GARIN1B HOXA6 THAP10 PRH2 ZNF225 USP5 SLCO2B1
NINJ1 NUDT13 MARCHF2 SCYGR2 DCAF7 OR6B1 RNASEL SPTLC3 TAL1 URB1 SCIN CIP2A CHST7 SPDL1 SETD3 KRTAP2-2 ESPNL DLGAP2 KLHL36 CALD1 CMYA5 DUSP18 GBA3 CCL23 GCSAML
ZFAT RESP18 LUC7L2 CHRNA5 PRPF38B RNF133 POF1B KIR3DL2 PP2D1 COPG1 SLC35F5 PNLIPRP3 SCYGR4 KCTD4 CEP70 NOX3 CAVIN1 SLC13A4 CT45A8 NCEH1 PPT2 COL4A6 ECSIT CNTN2 ZNF596
OR10C1 EGF SUGCT ASPSCR1 PCDH20 CD19 RAB33B SV2A GRPEL1 FAM47E-STBD1 EIF3B SNX8 KLRC2 ERICH1 FITM1 METTL6 SLC25A19 SRSF5 BAG3 LSM6 JRKL H2AC19 STXBP6 CACNG8 CNTD1
COA3 TTC39C ITIH4 KCNAB2 CLCA2 IQCF2 HADH SMIM24 TRABD2A PLAT CHML UBN2 STING1 MIB2 ALPK3 SMIM30 SNX2 ARL14EPL WASHC1 UVRAG GNG11 MED18 RXFP1 FAM120AOS IFT27
IRF5 FAM47B IKZF3 SERPINB3 TRAPPC12 OR10H5 COL6A5 OR13C2 CRYM MED12 SEPSECS SLC16A1 NSG2 RANBP6 SHBG OR4C3 CSTL1 POLG2 PTGES ING4 SULT1B1 GAL3ST1 DSG1 UST ALKBH1
SLIRP INTS6 IZUMO3 XRN2 PLAAT1 MCHR1 XG TMEM273 CRYAB TRMT44 ATXN7L2 PRSS48 ISL2 AQP10 MYPN FEZF2 MPZL2 TAF11L13 RFPL3 SLC39A10 MRPS21 REPS2 TAF11L6 TAF11L3 TAF11L4
ADD2 METTL18 FGFR4 DCAF6 ECD OCEL1 IL1R2 OR13C3 METTL13 RPL7L1 TAS2R43 TAS2R31 DDX50 SART3 KRTAP7-1 NPAS2 PITRM1 TCP1 OR12D3 PROSER3 HSPB6 RCE1 CDY1B SLC22A10 ENTPD3
SBSPON IFTAP AGER PPP3R1 LRRC17 SRP19 DTX3 EDA CPNE4 CYSLTR1 EMC2 NANOS1 NDNF OR8D4 OR5B17 FAM170B ITGA2B NUSAP1 CPNE2 KRTAP29-1 RNASE3 MRPL30 TICAM1 KIF20B MED29
PAF1 DAZAP2 LCE2C FXYD6-FXYD2 CGB2 TSPAN32 TAS2R1 SYNPO2 POC1B-GALNT4 OR11H2 R3HCC1L MRPS33 RPS6KC1 GMNN FCRL5 PCED1B TLL1 SLC4A9 TSPAN3 MLIP XYLB BTLA AVPR1A ZNF354A GSKIP
STXBP5L CLN3 CHRNB3 FAM50B OCRL PHC1 SDF2 AVPR1B AGAP6 LAMTOR1 SCNN1B PCDHGB2 TBK1 ALDH1B1 SSU72L3 SSU72L5 SACK1A ZNF793 ESM1 ZSCAN12 NFXL1 H2AC11 ACKR4 RAB34 IER3
HPSE2 MYL4 SETD7 ZNF618 CSNK2A3 VSTM5 ETDC DUSP22 NF1 GSTM1 DEFB134 ZDHHC6 AKR1B10 HOXB3 IFNB1 SFT2D1 SRRM2 PDE4C ABCG1 FRZB GLTP ZNF709 BRPF3 PRR27 OR13F1
OR5M3 MINDY3 HNRNPA1L3 FBXO22 TBC1D32 RNF43 UCMA RGPD5 MORN1 ODAD1 SCG2 TTC39A OR11L1 OR10T2 ELOVL3 HPCA TRIB3 PCDHA6 GREM2 MYCN ZMAT3 GLT6D1 ZC2HC1B SMARCAD1 CELF2
GPR21 KRTAP4-2 ROBO1 MMRN1 SPDYA SUPT20HL1 NUFIP1 GPALPP1 OR4K14 NFKBID DTNA OTX2 HNRNPA1L2 KRTAP19-2 CNOT4 KLRK1 CSE1L IQCJ F8A1 F8A2 LMAN1 DEFB104A TRMT2B IFI44 ARFGAP3
WNT5B PCDHA5 PGM1 MPHOSPH10 MCEE HSF5 MTHFD2 CCKAR ENTHD1 TGFB2 RFWD3 BTN3A3 LHFPL1 CTDNEP1 MSRB3 GTF2H2C KRTAP12-3 KLK13 FOLR2 BCL2L14 SLC2A11 ANKMY2 TAGLN3 STIL NOD1
SLC29A1 CAPN13 AKAP1 HIGD2A CACNA1C MAMDC2 CCNE1 MAGEA11 FAM234B SDK2 MAP3K3 HRH4 TAF4B CBR3 ZSWIM2 FASN CAMK2B XAGE5 SPATA31D1 NIPSNAP3A PPP4R4 HMOX2 PLPP6 IFITM1 MTMR1
SRC FKTN GSTA4 TRAPPC10 CPT2 COQ5 LDLR CSTPP1 KLHL35 TRIM64C EEIG2 ATP5PO STK38 GAS6 TPH1 MED13 CIART KRABD4 TBPL1 SERPINB13 ARL14 MYOCOS POU1F1 C1R ABLIM3
PCDHGC3 HCAR3 SLC25A34 LCMT1 POLR2I ARHGEF6 STRADB HDHD5 ARSK SKIC3 SLAMF1 CCL14 FEN1 VSIG1 RAB38 HSPE1-MOB4 P2RY14 UBE2O OLFM1 RAD50 EIF3F HEPACAM2 SPATA31D4 SPATA31D3 LRRC49
ARMCX5-GPRASP2 RTCA MAPK6 MSANTD3 FGFBP1 SERPINB4 MCM10 CDC20B VPS13B LIN7A DUSP28 CPB2 ACTA2 ADPRH KLK1 SHH CRACR2A KRTAP10-8 ARHGAP10 ANAPC15 CNTNAP4 IARS1 ATMIN GJA9 POU2F1
SHISAL2B LOC101928965 KRTAP20-3 PAPOLG KRTAP4-6 IFRD1 HTRA4 SLC25A21 ABCA7 AOAH TP63 WDR64 RADX VSX2 DDX10 PRRG4 KRTAP13-4 OPN1MW3 OR8B12 GJA5 DRAM2 STAG3 CHRM5 CHEK2 MIXL1
CASP14 GABRA4 NLRP4 NLRP11 PJA1 FAM81B CCT3 FURIN SUPT7L LIN7C PMAIP1 TRIM22 HYLS1 GJA10 SNX14 IL3RA NUBPL MAP2K7 H2AB1 PCDHB6 SDCBP RNASE7 ETNK1 TRPC6 DCAF17
REP15 EDNRA TRAM1L1 ARMCX3 TMEM140 ZBED5 SNCG PAIP2 OSBP KLRF2 YEATS4 IRF4 CA2 FASTKD3 PCDHB14 CLEC2A ZNG1C MUC7 HLF PCDHA3 PRKAB1 PROCR ZNF599 ZNF836 HEPH
ANKH WDR46 MALSU1 AKNA CENPU TNFAIP1 IFT20 KIF3B HOOK3 HDGFL1 FBXO6 OR1S2 NKAPL CYGB ZNF513 NOP14 DPM1 MOCS3 EPS8 CACNG1 ANKRD28 TRIP12 ATP2A2 GAP43 BAZ1B
NR1D1 LHFPL3 TMEM252 RNF128 YME1L1 ITGA2 ITGB1BP2 INTS3 SERPINA3 TOMM20 FABP4 LIMS3 PDK2 TFB1M NME4 FCSK ZNF213 OGG1 REPIN1 UBP1 ARMCX5 ZMYND15 ZNF706 ADAMTSL1 GNRHR
ZBTB22 MIDEAS DNM3 FAT4 GABRA3 ALDOC FOXRED1 SRPRA PLAC9 STEAP2 ZNHIT1 RAMAC ELMOD1 LRRK2 HSD17B11 VPS13C HOXC5 LMO2 TACR3 USP46 SUPT4H1 H2AJ DYNC1I2 ADAM12 PLEKHA6
RORA PDPN H2AC12 PGLYRP3 ZNF561 INO80E TAS2R8 ZNF593 ESD SUCO OR5H14 SYNPO2L SLC7A6OS PRMT7 PNISR MRPL51 NCAPD2 GPR160 RAG1 OR13D1 GPKOW SEMA6D OARD1 RIOK3 KCNE4
FBXO25 GAR1 HTR3D GZF1 KCNG4 EBF4 IL17F FSHB CSF3 EPCAM LAMTOR3 CHPT1 PRAMEF12 MASTL PARP1 MCTS2

Set: ETV5::DRGX
Link: https://jaspar.elixir.no/matrix/MA1944.2
